Organism: Homo sapiens
Source: Alliance of Genome Resources disease annotations
Evidence codes: IAGP association of genotype and phenotype

Associated genes (1):
- MBTPS1 (membrane bound transcription factor peptidase, site 1): implicated, IAGP

Disease: cataract, alopecia, oral mucosal disorder, and psoriasis-like syndrome
A syndrome characterized by early-onset lens cataract, generalized nonscarring alopecia, oral mucosal disorder, and severe psoriasiform skin lesions affecting the scalp, facial, inguinal region, buttocks and lower extremities that has material basis in compound heterozygous mutation in the MBTPS1 gene on chromosome 1p21.
Identifier: DOID:0070789
Synonyms: CAOP; CAOP syndrome
Parent terms: is a autosomal recessive disease; is a syndrome
